# BAG cochaperones (BAG)

Organism: Homo sapiens
Source: HGNC gene groups

References: PMID:18264803.

Members (6):
BAG4, BAG2, BAG6, BAG3, BAG1, BAG5

Identifier: HGNC group 1139
